# GOCC_NONSENSE_MEDIATED_DECAY_COMPLEX

Organism: Homo sapiens
Source: MSigDB 2026.2.Hs, GO cellular component

nonsense-mediated decay complex

Members (6):
- UPF2 (UPF2 regulator of nonsense mediated mRNA decay)
- SMG5 (SMG5 nonsense mediated mRNA decay factor)
- UPF3B (UPF3B regulator of nonsense mediated mRNA decay)
- SMG7 (SMG7 nonsense mediated mRNA decay factor)
- UPF1 (UPF1 RNA helicase and ATPase)
- UPF3A (UPF3A regulator of nonsense mediated mRNA decay)

Exact source: GO:0170010
